# psi2

Organism: Homo sapiens
Source: Enrichr library Jensen TISSUES
Set type: genes or proteins expressed in a tissue or cell type
Resource: http://tissues.jensenlab.org/

Genes (9):
CDH4, NVL, CHURC1, ZNF655, ACTB, DLD, GRHPR, PSG1, CHIT1
